Compound: PD083582
Species: Homo sapiens
Database: Probes & Drugs

Targets (4):
- PIK3CA (phosphatidylinositol-4,5-bisphosphate 3-kinase catalytic subunit alpha): biochemical pActivity 6.2
- PIK3CB (phosphatidylinositol-4,5-bisphosphate 3-kinase catalytic subunit beta): biochemical pActivity 9.22; cellular pActivity 8.82
- PIK3CD (phosphatidylinositol-4,5-bisphosphate 3-kinase catalytic subunit delta): biochemical pActivity 7.7
- PIK3CG (phosphatidylinositol-4,5-bisphosphate 3-kinase catalytic subunit gamma): biochemical pActivity 6.1
